# Legionnaires' disease

Organism: Mus musculus
Source: Rat Genome Database disease ontology annotations
Evidence codes: IDA direct assay; IEP expression pattern; IMP mutant phenotype; ISO sequence orthology

A legionellosis that is characterized by severe form of infection producing pneumonia. Symptoms include fever, chills, and cough.

Genes annotated directly (15):
- Il18 (interleukin 18): IDA PMID:11083766
- Mbl2 (mannose-binding lectin (protein C) 2): susceptibility, ISO PMID:19073229
- Ada (adenosine deaminase): ISO PMID:9255891
- Tnfrsf1b (tumor necrosis factor receptor superfamily, member 1b): IMP PMID:18838275
- Cxcl5 (C-X-C motif chemokine ligand 5): IEP PMID:11254553
- Cxcl1 (C-X-C motif chemokine ligand 1): IEP PMID:11254553
- Cxcl2 (C-X-C motif chemokine ligand 2): IEP PMID:11254553
- Tlr5 (toll-like receptor 5): IMP PMID:17982089; ISO from CTD; ISO from ClinVar; 1 more | susceptibility, ISO from OMIM
- Tlr9 (toll-like receptor 9): IMP PMID:18426877
- Nod1 (nucleotide-binding oligomerization domain containing 1): IMP PMID:20685341
- Ifng (interferon gamma): ISO from CTD PMID:11349020
- Cx3cl1 (C-X3-C motif chemokine ligand 1): IMP PMID:16113250
- Nod2 (nucleotide-binding oligomerization domain containing 2): IMP PMID:20685341
- Cxcr2 (C-X-C motif chemokine receptor 2): IMP PMID:11254553
- Tnfrsf1a (tumor necrosis factor receptor superfamily, member 1a): IMP PMID:18838275

Identifier: DOID:10457
Synonyms: infection by Legionella pneumophilia; legionella; legionella pneumonia; Legionella pneumophila Infection; Legionella pneumophila Infections; legionnaire's disease
Parent terms: is a legionellosis; is a bacterial pneumonia
